Stromal cells, Colon
Mus musculus, singleCellBase

Papers: Distinct populations of crypt-associated fibroblasts act as signaling hubs to control colon homeostasis
Tissue: Colon

Markers, PMID 33306673 (2):
Col1a1 Vim
